Organism: Bos taurus
Source: Gene Ontology annotations
Aspect: biological process
Evidence codes: IBA biological aspect of ancestor; IEA electronic annotation; ISS sequence or structural similarity

Genes annotated directly (5):
- ARF6 (ADP ribosylation factor 6): involved in, IEA
- CADM4 (cell adhesion molecule 4): involved in, IBA; IEA
- OGT (O-linked N-acetylglucosamine (GlcNAc) transferase): involved in, IEA
- KBTBD6 (kelch repeat and BTB domain containing 6): involved in, IBA; IEA
- GABARAP (GABA type A receptor-associated protein): involved in, ISS; IEA

Further genes annotated to more specific terms (14):
ARHGAP44, CRK, CRKL, DAG1, DOK7, FNTA, LAMA1, LRP4, MUSK, PIK3CB, PIK3CG, RASGRF1, SRC, WNT5A

GO term: regulation of Rac protein signal transduction
Any process that modulates the frequency, rate or extent of Rac protein signal transduction.
Identifier: GO:0035020
Parent terms: is a regulation of small GTPase mediated signal transduction
Regulates: regulates Rac protein signal transduction
Child terms with annotated genes: negative regulation of Rac protein signal transduction (1); positive regulation of Rac protein signal transduction (13)
